Organism: Drosophila melanogaster
Source: Gene Ontology annotations
Aspect: molecular function
Evidence codes: IBA biological aspect of ancestor; IEA electronic annotation; IMP mutant phenotype; ISS sequence or structural similarity

Genes annotated directly (3):
- CG17726 (uncharacterized protein): enables, IEA; ISS; ISS (has input ND-49); IBA
- csul (capsuleen): enables, IMP PMID:18369183; IEA
- Art7 (Arginine methyltransferase 7): enables, IMP PMID:18369183

GO term: protein-arginine omega-N symmetric methyltransferase activity
Catalysis of the addition of a second methyl group to methylated peptidyl-arginine. Methylation is on the terminal nitrogen (omega nitrogen) residue that is not already methylated, resulting in symmetrical peptidyl-N(omega),N'(omega)-dimethyled arginine residues.
Identifier: GO:0035243
Synonyms: protein arginine omega-N symmetric methylase activity; protein arginine omega-N symmetric methyltransferase activity
Parent terms: is a protein-arginine N-methyltransferase activity
